Organism: Mus musculus
Source: MSigDB 2026.2.Mm, Mammalian Phenotype Ontology

Members (17):
Ccn3, Col9a1, Flnb, Foxc1, Fstl1, Gdf5, Hoxd10, Lmx1b, Pbx4, Pcsk5, Phex, Pitx1, Plod2, Rhobtb3, Tbx4, Zbtb16, Zeb1

Set: MP_ABNORMAL_PATELLA_MORPHOLOGY
any structural anomaly of the large sesamoid bone that covers the anterior surface of the knee
Exact source: MP:0005353
